Antiphospholipid Antibodies in Platelets and Coagulation Cascade
Homo sapiens, Enrichr library Elsevier Pathway Collection

Set type: genes taking part in a curated pathway
Resource: http://www.transgene.ru/disease-pathways/

Genes (24):
- APBB1IP (amyloid beta precursor protein binding family B member 1 interacting protein)
- APOH (apolipoprotein H)
- F2 (coagulation factor II, thrombin)
- FGR (FGR proto-oncogene, Src family tyrosine kinase)
- GNAQ (G protein subunit alpha q)
- GP1BA (glycoprotein Ib platelet subunit alpha)
- GP1BB (glycoprotein Ib platelet subunit beta)
- GP5 (glycoprotein V platelet)
- GP9 (glycoprotein IX platelet)
- IQGAP1 (IQ motif containing GTPase activating protein 1)
- ITPR1 (inositol 1,4,5-trisphosphate receptor type 1)
- LRP8 (LDL receptor related protein 8)
- MAPK14 (mitogen-activated protein kinase 14)
- PDPK1 (3-phosphoinositide dependent protein kinase 1)
- PF4 (platelet factor 4)
- PLCB1 (phospholipase C beta 1)
- PROC (protein C, inactivator of coagulation factors Va and VIIIa)
- PROS1 (protein S)
- RAC1 (Rac family small GTPase 1)
- RHOA (ras homolog family member A)
- ROCK1 (Rho associated coiled-coil containing protein kinase 1)
- SERPINC1 (serpin family C member 1)
- TBXA2R (thromboxane A2 receptor)
- TLN1 (talin 1)
